GO term: 1-acylglycerophosphocholine O-acyltransferase activity
Species: Sus scrofa
Database: Gene Ontology annotations
Description: Catalysis of the reaction: 1-acyl-sn-glycero-3-phosphocholine + acyl-CoA = phosphatidylcholine + CoA.
Identifier: GO:0047184
Parent terms: is a acyltransferase activity, transferring groups other than amino-acyl groups
Aspect: molecular function
Evidence codes: IBA biological aspect of ancestor; IEA electronic annotation; ISS sequence or structural similarity

Genes annotated directly (2):
- LPCAT3 (lysophosphatidylcholine acyltransferase 3): enables, IEA; IBA
- PRDX6 (peroxiredoxin 6): enables, IEA; ISS

Genes annotated directly: enables, IEA (4):
MBOAT2, LPCAT1, LPCAT4, LPCAT2
